Organism: Homo sapiens
Source: MSigDB 2026.2.Hs, GO molecular function

Members (62):
- FLG (filaggrin)
- KRT1 (keratin 1)
- KRT10 (keratin 10)
- KRT12 (keratin 12)
- KRT13 (keratin 13)
- KRT14 (keratin 14)
- KRT15 (keratin 15)
- KRT16 (keratin 16)
- KRT17 (keratin 17)
- KRT19 (keratin 19)
- KRT2 (keratin 2)
- KRT20 (keratin 20)
- KRT23 (keratin 23)
- KRT24 (keratin 24)
- KRT25 (keratin 25)
- KRT26 (keratin 26)
- KRT27 (keratin 27)
- KRT28 (keratin 28)
- KRT3 (keratin 3)
- KRT31 (keratin 31)
- KRT32 (keratin 32)
- KRT33A (keratin 33A)
- KRT33B (keratin 33B)
- KRT34 (keratin 34)
- KRT35 (keratin 35)
- KRT36 (keratin 36)
- KRT37 (keratin 37)
- KRT38 (keratin 38)
- KRT39 (keratin 39)
- KRT4 (keratin 4)
- KRT40 (keratin 40)
- KRT5 (keratin 5)
- KRT6A (keratin 6A)
- KRT6B (keratin 6B)
- KRT6C (keratin 6C)
- KRT7 (keratin 7)
- KRT71 (keratin 71)
- KRT72 (keratin 72)
- KRT73 (keratin 73)
- KRT74 (keratin 74)
- KRT75 (keratin 75)
- KRT76 (keratin 76)
- KRT77 (keratin 77)
- KRT78 (keratin 78)
- KRT79 (keratin 79)
- KRT80 (keratin 80)
- KRT81 (keratin 81)
- KRT82 (keratin 82)
- KRT83 (keratin 83)
- KRT84 (keratin 84)
- KRT85 (keratin 85)
- KRT86 (keratin 86)
- KRT9 (keratin 9)
- KRTAP1-3 (keratin associated protein 1-3)
- KRTAP5-8 (keratin associated protein 5-8)
- LORICRIN (loricrin cornified envelope precursor protein)
- PI3 (peptidase inhibitor 3)
- PKP1 (plakophilin 1)
- PNPLA1 (patatin like domain 1, omega-hydroxyceramide transacylase)
- SPRR1A (small proline rich protein 1A)
- SPRR2E (small proline rich protein 2E)
- TUFT1 (tuftelin 1)

Gene set: GOMF_STRUCTURAL_CONSTITUENT_OF_SKIN_EPIDERMIS
structural constituent of skin epidermis
Exact source: GO:0030280
